sodium ion binding
Homo sapiens, Harmonizome dataset GO Molecular Function Annotations 2025

Interacting selectively and non-covalently with sodium ions (Na+). (Gene Ontology, GO_0031402)

Link: http://amigo.geneontology.org/amigo/term/GO:0031402
Set type: molecular function
Association: gene-molecular function associations from curated gene annotations
Measurement: association by literature curation

Genes (8):
SCN8A, SLC34A2, ATP1A2, ATP1A4, CAPN3, TDG, SLC6A4, PDXK
